congenital hypomyelinating neuropathy 2
Xenopus tropicalis, Alliance of Genome Resources disease annotations

A congenital hypomyelinating neuropathy that has material basis in heterozygous mutation in the MPZ gene on chromosome 1q23.

Identifier: DOID:0070679
Synonyms: CHN2
Parent terms: is a autosomal dominant disease; is a congenital hypomyelinating neuropathy
Evidence codes: IEA electronic annotation

Associated genes (1):
- mpz (myelin protein zero): implicated via orthology, IEA based on MPZ (Hsa), Mpz (Mmu)
